Organism: Drosophila melanogaster
Source: Alliance of Genome Resources curated wild-type expression

Genes expressed here (5):
- eve (even skipped): (embryonic stage 12, immunohistochemistry) PMID:10349622; (embryonic stage 13, immunohistochemistry) PMID:10349622; 1 more
- caps (capricious): (embryonic stage, RNA in situ) PMID:9641918
- Ip6k (Inositol hexakisphosphate kinase): (third instar larval stage, in situ reporter)
- ko (knockout): (embryonic stage 16, RNA in situ) PMID:9311990; (embryonic stage 17, RNA in situ) PMID:9311990; 2 more
- Nep4 (Neprilysin 4): (embryonic stage 12, immunohistochemistry) PMID:19880729; (embryonic stage 13, RNA in situ) PMID:19880729; 4 more

Further genes annotated to more specific terms (2):
mtSSB, NetA

Structure: muscle cell of A1-7 dorsal acute muscle 1
Any muscle cell (FBbt:00005074) that is part of some A1-7 dorsal acute muscle 1 (FBbt:00058421).
Identifier: FBbt:00000591
Synonyms: A1-7 DA1 cell; A1-7 dio3 cell; A1-7 DIOM 3 cell; muscle cell of A1-7 dorsal internal oblique 3
Parent terms: is a A1-7 dorsal acute muscle cell; is a muscle cell of dorsal acute muscle 1; part of A1-7 dorsal acute muscle 1
Child terms with annotated genes: muscle cell of abdominal 2 dorsal acute muscle 1 (2); muscle cell of abdominal 7 dorsal acute muscle 1 (2)
